subretinal glial cell
Drosophila melanogaster, FlyBase phenotype annotations (phenotypic class, or the anatomical structure affected)

Genes whose perturbation gives this phenotype (1):
- rb (ruby): rb<S1> PMID:10790396
